# RNA nuclease activity

Organism: Bos taurus
Source: Gene Ontology annotations
Aspect: molecular function
Evidence codes: IBA biological aspect of ancestor; IDA direct assay; IEA electronic annotation; ISS sequence or structural similarity

Catalysis of the cleavage of phosphodiester bonds in chains of RNA.

Genes annotated directly (5):
- ANG (angiogenin, ribonuclease, RNase A family, 5): enables, IDA PMID:3064806; IEA; IBA
- LOC280930 (ribonuclease, RNase A family, 1 (pancreatic)): enables, IDA PMID:9826755; IBA
- N4BP1 (NEDD4 binding protein 1): enables, IBA; IEA
- RNASE4 (ribonuclease A family member 4): enables, IBA; IEA
- RNASE6 (ribonuclease A family member 6): enables, IBA; IEA

Genes annotated directly: enables, IBA (7):
RNASE2 ANG2 BRB LOC282340 LOC783267 LOC112448555 ARHGEF40

Genes annotated directly: enables, IEA (10):
RNASEL, ENDOU, DIS3L2, ZC3H12A, DIS3, A0AAA9T436, MARF1, ERN2, DIS3L, ERN1

Shown not to apply (3):
- RNASE11 (ribonuclease A family member 11 (inactive)): enables, IBA
- SAMHD1 (SAM and HD domain containing deoxynucleoside triphosphate triphosphohydrolase 1): enables, ISS
- RNASE10 (ribonuclease A family member 10 (inactive)): enables, IBA

Further genes annotated to more specific terms (87):
RNASEH1, PIWIL1, RNASEK, PRORP, NYNRIN, PPARG, CPSF3, DROSHA, MBLAC1, PLD6, CNOT2, NOCT, INTS11, DICER1, CNOT7, ERI1, POP5, REXO2, XRN1, SND1, ISG20L2, NOB1, DCP2, PAN3, DBR1,
Bos taurus (cattle) Nuclear RNase P (ENSBTAG00000044600.2), Bos taurus (cattle) Nuclear RNase P (ENSBTAG00000044337.3), AGO2, CNOT1, RNASET2, RPP25, SUPV3L1, SLFN14, PAN2, Bos taurus (cattle) Nuclear RNase P (ENSBTAG00000045394.3, ENSBTAG00000048405.2), EXD2, TOE1, ZC3H12D, ENDOV, RPP38, EXOSC10, ELAC1, RPP30, ENDOG, AGO3, ANKZF1, PNLDC1, ZC3H12B, Bos taurus (cattle) Nuclear RNase P (ENSBTAG00000044427.2), RMRP,
ISG20, RCL1, LOC785868, ELAC2, RPP21, PARN, USB1, PLD4, CNOT6L, FEN1, PLD3, PNPT1, POP4, MRPL44, EXOG, CNOT6, PIWIL3, RNASEH2A, XRN2, TSNAX, RPP40, MYG1, ERI3, NUDT16, Bos taurus (cattle) Nuclear RNase P (ENSBTAG00000063290.1),
PDE12, CNPY4, POP1, FASTKD5, RIDA, PIWIL2, CNOT8, POLRMT, ERI2, LACTB2, TSEN34, NUDT12

Identifier: GO:0004540
Synonyms: ribonuclease activity
Parent terms: is a nuclease activity; is a catalytic activity, acting on RNA
Child terms with annotated genes: RNA endonuclease activity (61); RNA exonuclease activity (37); tRNA-specific ribonuclease activity (18); double-stranded RNA-specific ribonuclease activity (3)
